Organism: Mus musculus (genes given as human orthologs)
Source: Harmonizome dataset JASPAR Predicted Mouse Transcription Factor Targets 2025
Set type: transcription factor
Association: target gene-transcription factor associations predicted using known transcription factor binding site motifs
Measurement: association by computational motif search

Genes (119):
- ZNF34 (zinc finger protein 34)
- CD300LF (CD300 molecule like family member f)
- CWC22 (CWC22 spliceosome associated protein)
- ZNF845 (zinc finger protein 845)
- ILF3 (interleukin enhancer binding factor 3)
- LAMP1 (lysosome associated membrane protein 1)
- SYCP3 (synaptonemal complex protein 3)
- ZNF429 (zinc finger protein 429)
- MFSD1 (major facilitator superfamily domain containing 1)
- PRDX5 (peroxiredoxin 5)
- DNAJC5 (DnaJ heat shock protein family (Hsp40) member C5)
- NXF2 (nuclear RNA export factor 2)
- UBAP2L (ubiquitin associated protein 2 like)
- CPLX3 (complexin 3)
- ARHGAP12 (Rho GTPase activating protein 12)
- OSGEP (O-sialoglycoprotein endopeptidase)
- KLF15 (KLF transcription factor 15)
- CCDC116 (coiled-coil domain containing 116)
- DHODH (dihydroorotate dehydrogenase (quinone))
- CDK4 (cyclin dependent kinase 4)
- ZMYM6 (zinc finger MYM-type containing 6)
- LRIG3 (leucine rich repeats and immunoglobulin like domains 3)
- GTF2IRD2B (GTF2I repeat domain containing 2B)
- NNT (nicotinamide nucleotide transhydrogenase)
- GNS (glucosamine (N-acetyl)-6-sulfatase)
- PRELID3A (PRELI domain containing 3A)
- KISS1 (KiSS-1 metastasis suppressor)
- INO80 (INO80 complex ATPase subunit)
- ZNF724 (zinc finger protein 724)
- APEX1 (apurinic/apyrimidinic endodeoxyribonuclease 1)
- PRMT1 (protein arginine methyltransferase 1)
- SSX4B (SSX family member 4B)
- RAD9A (RAD9 checkpoint clamp component A)
- BAX (BCL2 associated X, apoptosis regulator)
- SYCP1 (synaptonemal complex protein 1)
- NUP50 (nucleoporin 50)
- WDR88 (WD repeat domain 88)
- PPARGC1B (PPARG coactivator 1 beta)
- PUS7L (pseudouridine synthase 7 like)
- SOX8 (SRY-box transcription factor 8)
- NAPSA (napsin A aspartic peptidase)
- DYRK1B (dual specificity tyrosine phosphorylation regulated kinase 1B)
- RNF212 (ring finger protein 212)
- GNL1 (G protein nucleolar 1)
- CUTA (cutA divalent cation tolerance homolog)
- RCBTB1 (RCC1 and BTB domain containing protein 1)
- PRR3 (proline rich 3)
- STMN1 (stathmin 1)
- CC2D1B (coiled-coil and C2 domain containing 1B)
- HPS5 (HPS5 biogenesis of lysosomal organelles complex 2 subunit 2)
- JPT2 (Jupiter microtubule associated homolog 2)
- GET3 (guided entry of tail-anchored proteins factor 3, ATPase)
- TRMO (tRNA methyltransferase O)
- H2AL3 (H2A.L variant histone 3)
- GAREM2 (GRB2 associated regulator of MAPK1 subtype 2)
- TMEM266 (transmembrane protein 266)
- RRAGB (Ras related GTP binding B)
- TNPO2 (transportin 2)
- SNRPA (small nuclear ribonucleoprotein polypeptide A)
- ACOT1 (acyl-CoA thioesterase 1)
- PTPRS (protein tyrosine phosphatase receptor type S)
- KCNG1 (potassium voltage-gated channel modifier subfamily G member 1)
- GAS2 (growth arrest specific 2)
- FAM178B (family with sequence similarity 178 member B)
- CDK6 (cyclin dependent kinase 6)
- FANCF (FA complementation group F)
- C1QTNF2 (C1q and TNF related 2)
- DYNLT2 (dynein light chain Tctex-type 2)
- BCL2A1 (BCL2 related protein A1)
- NOP2 (NOP2 nucleolar protein)
- KIAA0513 (KIAA0513)
- CCDC9 (coiled-coil domain containing 9)
- GOLT1A (golgi transport 1A)
- SACK1F (scaffolding CK1 anchoring protein F)
- SLC7A5 (solute carrier family 7 member 5)
- JPH1 (junctophilin 1)
- SPPL3 (signal peptide peptidase like 3)
- NAT10 (N-acetyltransferase 10)
- TFDP1 (transcription factor Dp-1)
- PRDM4 (PR/SET domain 4)
- HDAC2 (histone deacetylase 2)
- COPS7A (COP9 signalosome subunit 7A)
- SERPINB9 (serpin family B member 9)
- GTF2H1 (general transcription factor IIH subunit 1)
- HSPD1 (heat shock protein family D (Hsp60) member 1)
- CHCHD4 (coiled-coil-helix-coiled-coil-helix domain containing 4)
- ZNF510 (zinc finger protein 510)
- HDGF (heparin binding growth factor)
- CCDC73 (coiled-coil domain containing 73)
- FOXRED2 (FAD dependent oxidoreductase domain containing 2)
- DVL2 (dishevelled segment polarity protein 2)
- HOOK2 (hook microtubule tethering protein 2)
- PPY (pancreatic polypeptide)
- PTBP1 (polypyrimidine tract binding protein 1)
- SLC51A (solute carrier family 51 member A)
- MTHFR (methylenetetrahydrofolate reductase)
- ASPSCR1 (ASPSCR1 tether for SLC2A4, UBX domain containing)
- VPS26A (VPS26 retromer complex component A)
- OXCT2 (3-oxoacid CoA-transferase 2)
- CXCL3 (C-X-C motif chemokine ligand 3)
- FAM184B (family with sequence similarity 184 member B)
- SLC20A1 (solute carrier family 20 member 1)
- IRAK4 (interleukin 1 receptor associated kinase 4)
- PRSS41 (serine protease 41)
- CD164 (CD164 molecule)
- UBE2B (ubiquitin conjugating enzyme E2 B)
- CIART (circadian associated repressor of transcription)
- CLCN7 (Cl-/H+ antiporter 7)
- CECR2 (CECR2 histone acetyl-lysine reader)
- AMDHD2 (amidohydrolase domain containing 2)
- SAE1 (SUMO1 activating enzyme subunit 1)
- DDAH1 (dimethylarginine dimethylaminohydrolase 1)
- NRG4 (neuregulin 4)
- HSPE1 (heat shock protein family E (Hsp10) member 1)
- HSPBAP1 (HSPB1 associated protein 1)
- MPP2 (MAGUK p55 scaffold protein 2)
- TCEAL6 (transcription elongation factor A like 6)
- UBE2Q1 (ubiquitin conjugating enzyme E2 Q1)
- CTHRC1 (collagen triple helix repeat containing 1)

Set: Mlxip
MLX interacting protein. This gene encodes a protein that functions as part of a heterodimer to activate transcription. The encoded protein forms a heterodimer with Max-like protein X (MLX) and is involved in the regulation of genes in response to cellular glucose levels. [provided by RefSeq, Mar 2014] (NCBI Entrez Gene Database, 22877)
Link: https://ncbi.nlm.nih.gov/gene/208104
